Organism: Homo sapiens
Source: Probes & Drugs

Targets (18):
- ADCY1 (adenylate cyclase 1): activator
- ADCY10 (adenylate cyclase 10): activator
- ADCY2 (adenylate cyclase 2): activator
- ADCY3 (adenylate cyclase 3): activator
- ADCY4 (adenylate cyclase 4): activator
- ADCY5 (adenylate cyclase 5): activator
- ADCY6 (adenylate cyclase 6): activator
- ADCY7 (adenylate cyclase 7): activator
- ADCY8 (adenylate cyclase 8): activator
- ADCY9 (adenylate cyclase 9): activator
- ADRA1A (adrenoceptor alpha 1A): biochemical pActivity 5.61; cellular pActivity 7.3
- ADRB1 (adrenoceptor beta 1): biochemical pActivity 5.95; cellular pActivity 6.96
- ADRB2 (adrenoceptor beta 2): agonist; biochemical pActivity 8.46; cellular pActivity 8.58; drug target
- DRD2 (dopamine receptor D2): biochemical pActivity 4.96
- PGR (progesterone receptor): biochemical pActivity 4.93
- PTGS2 (prostaglandin-endoperoxide synthase 2): biochemical pActivity 4.86
- SLC6A3 (solute carrier family 6 member 3): biochemical pActivity 5.27
- SLC6A4 (solute carrier family 6 member 4): biochemical pActivity 6.21

Compound: arformoterol
